Organism: Caenorhabditis elegans
Source: WormEnrichr library GO Biological Process AutoRIF
Set type: genes linked to the term through PubMed papers that mention both

Genes (55):
lin-14 lgg-1 egl-20 bre-5 abf-2 gcy-6 daf-16 bar-1 gtf-2E2 lin-39 lin-12 nhr-43 tir-1 let-60 mrp-1 ceh-36 pop-1 gsk-3 F15E6.3 hbl-1 daf-15 elt-6 skn-1 lin-49 wwp-1
gcy-7 fat-1 egl-1 cog-1 lin-28 abf-1 ztf-17 lim-6 pry-1 gcy-5 lin-1 bed-3 ubc-18 lig-4 pha-4 sop-2 apr-1 elt-2 lin-26 cky-1 che-1 egl-5 lin-41 pmk-1 tbx-9
rog-1 unc-37 mab-5 mpk-1 unc-53

Set: positive regulation of DNA biosynthetic process (GO:2000573)
